positive regulation of synaptic transmission
Homo sapiens, Harmonizome dataset GO Biological Process Annotations 2015

Any process that activates or increases the frequency, rate or extent of synaptic transmission, the process of communication from a neuron to a target (neuron, muscle, or secretory cell) across a synapse. (Gene Ontology, GO_0050806)

Link: http://amigo.geneontology.org/amigo/term/GO:0050806
Set type: biological process

Genes (88):
DBI, PLK2, NTRK2, CHRNB2, SPHK1, RETN, S100B, SNAP47, CCL2, RAB3B, PTGS2, UTS2, STX1A, CA7, SNCA, ADRA1A, OXT, VAMP2, STX1B, PRKCE, LRRTM2, GRIK1, BRAF, DRD1, TACR1,
GLUL, MECP2, RAPSN, NLGN3, OXTR, PTK2B, UNC13B, SERPINE2, EGR1, EGFR, GFAP, LRRTM1, HAP1, DLG4, DRD4, GIP, ITPR3, STX4, RAB3GAP1, HTR6, LGI1, TOR1A, RELN, PTEN, CRH,
TAC1, NMU, DTNBP1, SNAP25, PRKCZ, SLC24A2, SYT1, GPER1, NRXN1, ARRB2, SLC1A3, STX3, KISS1R, NTRK1, SHANK2, SHANK3, NR2E1, ASPNAT, NLGN1, PINK1, ADCYAP1, CRHR1, DRD2, UNC13A, TNF,
KIF5B, TACR2, GRIK2, NLGN2, SYNJ1, TNR, LAMA2, CA2, NPTN, RGS14, NPS, SYDE1, IFNG
